Ugt8a
Mus musculus, miEAA, miRTarBase mature

microRNAs (3):
mmu-miR-324-3p, mmu-miR-758-3p, mmu-miR-297a-5p
